Organism: Homo sapiens
Source: miEAA, miRTarBase mature

microRNAs (23):
- hsa-miR-4531
- hsa-miR-124-3p
- hsa-miR-4441
- hsa-miR-6848-5p
- hsa-miR-1207-5p
- hsa-miR-6885-5p
- hsa-miR-4656
- hsa-miR-4516
- hsa-miR-3154
- hsa-miR-486-3p
- hsa-miR-185-3p
- hsa-miR-6721-5p
- hsa-miR-3151-5p
- hsa-miR-4434
- hsa-miR-4270
- hsa-miR-3179
- hsa-miR-328-5p
- hsa-miR-92a-3p
- hsa-miR-6846-5p
- hsa-miR-5703
- hsa-miR-6770-5p
- hsa-miR-4763-3p
- hsa-miR-6754-5p

microRNA set: MTHFSD
